Organism: Homo sapiens
Source: Enrichr library Cancer Cell Line Encyclopedia
Set type: genes highly expressed in a cancer cell line relative to other lines
Resource: https://portals.broadinstitute.org/ccle/home

Genes (142):
ABCA13, ABCC1, ABCC2, ACAP2, ADAM17, ADAM23, ADH7, ADRA2C, AFM, AKAP4, AOC2, AOC3, APRG1, ARTN, B4GALNT1, BRD7P3, C1QTNF12, C9orf50, CFAP100, CFAP53, CIMAP2, CIMIP2B, CLEC2L, CTCFL, CYP4F11,
DGKG, DRC9, DSPP, EN2, ENPP7, ENTPD3, ESRG, F2RL2, FAM117B, FAM170A, FAM201A, FAM20B, FOXE1, FUT5, FYTTD1, FZD10, FZD10-AS1, GABRA5, GALNT13, GARIN4, GAST, GBP6, GCLM, GLYAT, GPC3,
GSTA1, HAP1, HAS3, HORMAD1, HRG, HTRA3, JAKMIP3, KLRD1, KRT6A, LILRA4, LILRP2, LOC100128840, LOC100292680, LOC100505624, LOC100505659, LOC100506553, LOC100506769, LOC100507419, LOC100652965, LOC127841, LOC90499, LRRC4, LRTM2, MAGEA4, MAN1A2,
MYADML2, MYNN, NAP1L2, NDRG4, NEFH, NMRAL2P, NSD1, NTRK2, NXF5, PANX2, PCDH19, PDCD10, PGBDF, PHF3, PIGX, PLA2R1, PRB1, PRSS50, PTPRT, PURB, RAD51D, RASL11A, RFPL1S, RGMA, RGS6,
RIT1, RNF112, RNF168, RNF217, RSPH6A, S100A8, SAP25, SCT, SELENOI, SEMA6D, SEPHS2, SERPINA2, SERTM1, SLC26A1, SLC52A1, SLC7A8, SNORD8, SOST, SOX2, SPAG8, SPARCL1, SPAST, SRCIN1, STEEP1, SUSD4,
SYT5, TAC4, TDP2, TEX19, TMEM116, TNXB, TP63, TPRG1, TRBV24-1, TSPEAR-AS1, TSSK4, TTC23L, TXNDC2, UGT1A8, VSIG10L, WFDC10A, WNT9B

Set: LC1F LUNG
